Disease: multiple endocrine neoplasia type 1
Species: Caenorhabditis elegans
Database: Alliance of Genome Resources disease annotations
Description: A multiple endocrine neoplasia that has material basis in a mutation in the MEN1 tumor suppressor gene and is characterized by over active endocrine glands frequently involving tumors of the parathyroid glands, the pituitary gland, and the pancreas.
Identifier: DOID:10017
Synonyms: MEA 1; MEA I; MEN 1; MEN1; MEN1-RELATED CONDITION; MEN I
Parent terms: is a autosomal dominant disease; is a multiple endocrine neoplasia
Evidence codes: IEA electronic annotation

Associated genes (1):
- let-756 (Protein let-756): marker via orthology, IEA based on FGF2 (Hsa)
